Organism: Rattus norvegicus
Source: Gene Ontology annotations
Aspect: molecular function
Evidence codes: IEA electronic annotation

Genes annotated directly (1):
- Nnt: enables, IEA

GO term: proton-translocating NAD(P)+ transhydrogenase activity
Catalysis of the reaction: H+(in) + NAD+ + NADPH = H+(out) + NADH + NADP+.
Identifier: GO:0008750
Parent terms: is a proton transmembrane transporter activity; is a oxidoreduction-driven active transmembrane transporter activity; is a active monoatomic ion transmembrane transporter activity
